Gene set: PMC10319845-mmc5.xlsx-siRelB RNAseq-siRelB Up
Species: Homo sapiens
Database: Enrichr library Rummagene signatures
Study: PMC10319845
Set type: gene sets mined from supplementary tables of open-access papers
Resource: https://rummagene.com/

Labelled up (577):
SAP30L, SP110, DCTN3, RHPN1, LMO4, FLNC, EHBP1L1, ERCC2, BDNF, ICAM1, HNRNPA1, UBXN11, PHLDB3, CCT2, ANGEL1, WDR90, UBN2, GGTLC3, PTPN12, LEPROT, EVPL, SACK1D, VPS33A, ID1, POMT2,
DAGLB, EIF4E, DNAJB4, SPTAN1, MRPS33, POC1B, SNX12, MYO1B, GCLM, ABI1, ANKFY1, FDFT1, SETD1B, TACC3, TPP2, SOCS5, RAB21, SMIM13, GABRE, ODF2, POLR3F, CELSR2, POLR1E, CHID1, ZDHHC11,
ERF, HM13, CETN2, EMSY, RBM22, HSPA14, CCN2, KATNB1, NDC80, CYC1, PSG8, ARL6IP1, BBOF1, BTF3L4, ZMYM3, POLR3G, EIF2S1, ZCCHC17, ARL5B, TAF11, NECTIN3, PCDH7, ADIPOR1, NAA15, H2AZ2,
TRMT10C, LMLN, SLC17A9, MAP3K14, GPRC5A, BBS12, WDR46, SACM1L, PHETA1, STK38L, MAP3K9, PRPF38A, TBCC, DUSP6, WEE1, CHTOP, ANKRD9, MFSD2A, ADO, NXF1, GGCT, TMEM14EP, CCNJ, CGN, GGT1,
GEMIN5, USP53, MRPS30, CHCHD3, GET3, SLC5A6, TGFBI, STARD7, CHORDC1, STMN1, SCRIB, AVL9, MAP3K1, RPL22, PRPS1, DPY19L1, YTHDC2, ORAI3, DCUN1D1, IRGQ, TNFRSF10B, NCEH1, PIAS3, SLC35B4, ZC3H18,
EDNRB, CPEB2, POLE3, IFT22, KBTBD7, FBXO48, TNPO2, TRIB1, ERAP1, CDC34, PPP2R1B, ARMCX2, PIMREG, OXSR1, SYS1, PDCL, PSMB2, GPN3, NECAP1, CSNK1D, GMFB, TBC1D2B, SNPH, NKIRAS1, ARRDC3,
ZBTB18, BYSL, ATP5PB, FAM234B, MYL9, TONSL, KMT2B, MAP2K3, ADGRE2, POLD3, DLC1, PITHD1, NFE2L2, NHLRC2, TP53RK, ATP6V0B, CD82, CARS2, GGTLC2, COL4A2, METTL1, FHIP2A, CGAS, ULBP1, RFK,
INTS5, EDEM3, NEK2, RSBN1L, SLC30A7, PLS1, TRA2A, RPS27A, IPMK, HMGCS1, CSRP1, IL11, SPIRE1, FAM135A, MORN2, THNSL1, NACC2, RPL24, ZBTB5, NPHP1, TNFRSF10C, SLC22A5, MRPL18, PSG4, PDE4DIP,
CEP89, TNFRSF12A, SAMHD1, ARL1, GPX3, ORC5, BLCAP, SYNPO, KCTD10, RBM7, CLU, OSGIN1, PPIF, SOWAHC, SERBP1, MYCBP, TMEM201, RGS4, CDC6, AAMP, H2AX, NUDT16, RIPOR1, MCL1, USP33,
ASIC3, GALK1, CHAMP1, IFT88, DIP2B, ALS2CL, EPDR1, TPRA1, HAT1, WBP2, ULBP2, C2CD2L, GGT3P, PNKD, ZFR, DNAJC2, CHPF, SNX16, GALNT2, MAFF, DNAL1, TMEM63B, TST, NUDCD1, LMAN2L,
TINAGL1, CXXC5, AGRN, PDE4B, KIF3A, RUSC1, CCNE2, DRAM2, MGME1, NCKAP5L, PTPN13, NIPAL1, TDRKH, PPP2CA, KIF18A, ACTR6, INTS8, HIPK3, MRPL13, TRIM11, RAB8B, COMMD2, ANP32A, DPCD, IL6ST,
ADAM15, SH3BP5L, PSENEN, UBL3, MND1, ZER1, GALNT3, MLF2, AMD1, URM1, HNRNPUL1, EIF4A2, DKK1, ZNFX1, ARHGAP23, LRCH1, ACAP3, WDR76, GCA, TMEM231, NFKB2, SLC35F6, YOD1, PAK4, CEACAM1,
HIBCH, GPCPD1, KRT81, R3HDM4, TRAPPC14, IPPK, POLR1F, RPA1, ANKRD34A, EIF2S3, GSTO1, PAK1, PPP1R9B, BCL10, ACVR2B, UBL7, TCIRG1, BRD3OS, GBP3, SH3RF1, HMGN3, AGTRAP, TFAM, TEX10, SKA2,
LRWD1, HIKESHI, EXTL2, IRF3, CPEB4, TDRP, ACO1, EFEMP1, TNFRSF10A, PDE12, CARNMT1, SSB, UHMK1, CTU1, RBMX, POLR1C, CRIM1, DCAF13, TAF5, DUSP23, ABHD17A, SGPL1, GBP2, GPAT2, AEN,
RMDN3, GPATCH8, CEACAM5, GTF3C4, SLC36A1, RAD54L2, CDC25B, ADGRE5, EIF3E, RRM2, ZRSR2P1, ISCA1, NFKBIE, ULBP3, TRIM37, ZDHHC3, TMEM14DP, STIP1, EEF1E1, CSTF2T, MAPKBP1, HSDL2, ZNF326, AJUBA, QTRT2,
ADAM9, ACBD5, SUV39H1, HELZ2, TMEM14C, MARS2, SEC24A, TMEM64, CYBRD1, C1GALT1, DDX52, TMEM177, ADGRG6, LAYN, TTC12, YIPF6, KHSRP, CDC14A, PSG3, COQ10B, PTCD3, DDX56, CYBA, TMEM11, ZDHHC11B,
CYCS, GIGYF1, TMEM209, RNF167, SLC25A13, ANKRD46, PGM2, HNRNPA1L3, CNTNAP1, PACSIN3, CYB561, MOK, PRCC, WDR19, TRIM56, PHLDB1, SEMA7A, THOP1, MMADHC, BAK1, CIAO1, PDE4D, DOK3, PDRG1, BCL2L12,
PRPF3, SUPT5H, CCHCR1, HNRNPA1L2, HNRNPU, GBP1, GGTLC1, PSG9, PPP1R16A, SF3A3, PTTG1IP, ZNF367, JMJD6, IKBIP, CDK1, SCAND1, RBSN, ARF4, AGO2, BRF1, CWF19L1, TMEM14B, E2F3, MED9, SOAT1,
RPS7, KIF18B, PSPC1, GGA1, CHIC1, PEX5, QDPR, HSDL1, ISG20L2, TMEM132A, USP38, NUDT4, MRS2, TM9SF3, COL12A1, MED20, PLAC8, RIDA, CFAP44, MAP1LC3B2, IFFO2, GORASP1, RARS1, TMEM167A, FBXO8,
PTX3, SCN1B, SPCS3, WWC2, DPH1, VASN, CEACAM7, TNFRSF10D, AKR1B1, EMD, SLC4A7, RPS3A, PSRC1, TGIF2, TEDC1, ID3, THEM6, TMEM59, PSG6, REXO2, PSG7, ATP6V1D, MAP1LC3B, SCO1, AASDHPPT,
CLOCK, TAP1, IGSF8, PAFAH1B2, TRAF4, MPLKIP, PURA, PPP4C, MIER1, DDX46, LBR, PSKH1, PSG1, MAST3, RHOC, RC3H2, UTP11, ATOSB, SWAP70, NNMT, BRWD3, RIC1, GGT2P, FKBP4, NSA2,
EIF2S3B, JAGN1, LPIN2, FXR2, VSIR, CCDC107, CEACAM6, ANKRD42, MED19, WDR54, LTB4R, MASTL, TOMM34, KDSR, SMTN, KMT2C, TRMT1, MATCAP2, ZRSR2, ARRDC1, HEG1, AMMECR1, KRI1, AOC2, ZNRD2,
TBC1D13, LARP4, TRIAP1, SESN3, FDX1, AP2A1, GGCX, PIM2, PLK2, ZNF644, VKORC1L1, ANP32CP, BRWD1, SEC61A2, MMP14, EI24, CTXN1, RNF149, SLC12A4, GCC2, SPRED3, AP2S1, ZNF383, PRKACA, E2F5,
PIK3R1, SLF1
